Organism: Drosophila melanogaster
Source: Alliance of Genome Resources disease annotations
Evidence codes: IEA electronic annotation

Associated genes (1):
- Yip1d1 (Yip1 domain-containing 1): implicated via orthology, IEA based on YIPF5 (Hsa)

Disease: microcephaly, epilepsy, and diabetes syndrome 2
A microcephaly, epilepsy, and diabetes syndrome that has material basis in homozygous mutation in the YIPF5 gene on chromosome 5q31.
Identifier: DOID:0070831
Synonyms: MEDS2
Parent terms: is a microcephaly, epilepsy, and diabetes syndrome
